Therapeutic Target Database, successful target

Drugs by highest clinical status
Approved: Vedolizmab (antagonist)
Phase 3: Rhumab Beta7
Phase 2: AMG-181
Phase 1: PTG-100 (antagonist)

Function: Integrin alpha-4/beta-7 interacts with the cell surface adhesion molecules MADCAM1 which is normally expressed by the vascular endothelium of the gastrointestinal tract. Interacts also with VCAM1 and fibronectin, an extracellular matrix component. It recognizes one or more domains within the alternatively spliced CS-1 region of fibronectin. Interactions involves the tripeptide L-D-T in MADCAM1, and L-D-V in fibronectin. Binds to HIV-1 gp120, thereby allowing the virus to enter GALT, which is thought to be the major trigger of AIDS disease. Interaction would involve a tripeptide L-D-I in HIV-1 gp120. Integrin alpha-E/beta-7 (HML-1) is a receptor for E-cadherin. Integrin alpha-4/beta-7 (Peyer patches-specific homing receptor LPAM-1) is an adhesion molecule that mediates lymphocyte migration and homing to gut-associated lymphoid tissue (GALT).
Class: Integrin
Synonyms: Gut homing receptor beta subunit
Gene: ITGB7
Target: Integrin beta-7 (ITGB7)
